Organism: Homo sapiens
Source: Gene Ontology annotations
Aspect: molecular function
Evidence codes: IEA electronic annotation; IMP mutant phenotype

Genes annotated directly (1):
- SCN5A (sodium voltage-gated channel alpha subunit 5): enables, IMP PMID:18616619; IEA

GO term: voltage-gated sodium channel activity involved in SA node cell action potential
Enables the transmembrane transfer of a sodium ion by a voltage-gated channel through the plasma membrane of an SA node cardiac muscle cell contributing to the depolarization phase of an action potential. A voltage-gated channel is a channel whose open state is dependent on the voltage across the membrane in which it is embedded.
Identifier: GO:0086063
Synonyms: voltage-gated sodium channel activity involved in SA node cardiac muscle cell action potential; voltage-gated sodium channel activity involved in SAN cardiac muscle cell action potential; voltage-gated sodium channel activity involved in sinoatrial node cardiac muscle cell action potential
Parent terms: is a voltage-gated sodium channel activity involved in cardiac muscle cell action potential
